Organism: Homo sapiens
Source: Enrichr
Each entry lists gene sets from coronavirus studies: infection signatures, host interactors and screen hits.

BRD4, BRD2, SLC44A2, ZC3H18, AP3B1, CWC27 (COVID19-E protein host PPI from Krogan)
POLA1, POLA2, PRIM2, PRIM1, PKP2, COLGALT1 (COVID19-Nsp1 protein host PPI from Krogan)
GIGYF2, SLC27A2, POR, FKBP15, RAP1GDS1, EIF4E2, WASHC4 (COVID19-Nsp2 protein host PPI from Krogan)
TIMM9, TIMM10B, TIMM29, DNAJC11, IDE, NUP210, ALG11, TIMM10 (COVID19-Nsp4 protein host PPI from Krogan)
SUN2, CLCC1, ALG5, ARL6IP6, HMOX1, TRIM59, VPS11, VPS39 (COVID19-Orf3a protein host PPI from Krogan)
RB1, RBL1, RBL2, UBC, UBB, ISG15 (SARS coronavirus endoRNAse (gene: orf1ab) from Virus-Host PPI P-HIPSTer 2020)
ANPEP, CKM, NUCLEOLIN, GPT, EIF4E, FBL, MAPK14 (SARS coronavirus protease from BioPlanet 2019)
CXCL10, EGR1, IFNL1, NFKBIA, NEURL3, TNFAIP3, CCL2 (SARS-CoV perturbation; 7 Up Genes from GEN3VA; Human Vero E6 cells; Accession: GSE30589 Platform: GPL570 Entry 3)

Collection: COVID-19 Related Gene Sets 2021
